Set: Smooth muscle tumor
Species: Homo sapiens
Database: Enrichr library Jensen DISEASES
Set type: genes associated with a disease
Resource: http://diseases.jensenlab.org/

Genes (10):
CALD1, CCNB1IP1, CLEC2A, DCAF5, IVL, KANSL1, KAT6B, KIT, LHFPL3, ORC5
